Organism: Homo sapiens
Source: Probes & Drugs

Targets (4):
- MAPT (microtubule associated protein tau): biochemical pActivity 4.85
- FBXO3 (F-box protein 3): biochemical pActivity 5.32
- MEN1 (menin 1): biochemical pActivity 5.48
- KMT2A (lysine methyltransferase 2A): biochemical pActivity 5.48

Compound: P-PHENYLENEDIAMINE
